phospholipid binding
Dictyostelium discoideum, Gene Ontology annotations

Binding to a phospholipid, a class of lipids containing phosphoric acid as a mono- or diester.

Identifier: GO:0005543
Parent terms: is a lipid binding
Child terms with annotated genes: phosphatidylserine binding (6); calcium-dependent phospholipid binding (11); 1-phosphatidylinositol binding (1); phosphatidylethanolamine binding (2); phosphatidylcholine binding (8); phosphatidylinositol phosphate binding (63)
Aspect: molecular function
Evidence codes: IBA biological aspect of ancestor; IDA direct assay; IEA electronic annotation

Genes annotated directly (10):
- clmA (ANTH domain-containing protein): enables, IEA
- DDB_G0280111 (NAK family protein kinase): enables, IEA
- dymA (dynamin like protein): enables, IDA PMID:11823417
- gbpC (DEP domain-containing protein): enables, IDA PMID:22119747
- hipA (ENTH domain-containing protein): enables, IEA
- myoB (class I myosin): enables, IDA PMID:20018884; IEA
- myoC (class I myosin): enables, IDA PMID:20018884
- myoD (class I myosin): enables, IDA PMID:20018884; IEA
- ngap (C2 domain-containing protein): enables, IDA PMID:34395450
- pakB (PAKA subfamily protein kinase): enables, IDA PMID:9774403

Genes annotated directly: enables, IBA (14):
- dagA (PH domain-containing protein)
- DDB_G0267918 (hypothetical protein)
- DDB_G0268246 (hypothetical protein)
- DDB_G0271108 (hypothetical protein)
- DDB_G0272200 (hypothetical protein)
- DDB_G0274997 (SAP DNA-binding domain-containing protein)
- DDB_G0276005 (hypothetical protein)
- DDB_G0276109 (hypothetical protein)
- DDB_G0281265 (hypothetical protein)
- DDB_G0283415 (hypothetical protein)
- DDB_G0284997 (BAR domain-containing protein)
- DDB_G0288895 (hypothetical protein)
- epnA (hypothetical protein)
- nup62 (nuclear pore protein)

Further genes annotated to more specific terms (77):
accA, adcA, adcB, adcC, atg18, atg8, cpnA, cpnB-1, cpnB-2, cpnC, cpnD, cpnE, cpnF, ctxA, DDB_G0269272, DDB_G0269334, DDB_G0269546, DDB_G0271806, DDB_G0272486, DDB_G0272949, DDB_G0272971, DDB_G0274775, DDB_G0276221, DDB_G0276689, DDB_G0277419,
DDB_G0277777, DDB_G0280921, DDB_G0282055, DDB_G0282057, DDB_G0282233, DDB_G0286695, DDB_G0288371, DDB_G0289833, DDB_G0289979, DDB_G0290229, DDB_G0290491, DDB_G0292622, DDB_G0293166, DDB_G0293570, DDB_G0293920, DDB_G0295483, exoc1, exoc7, gnrA, gnrB, gnrC, gpbB, gxcDD, gxcK, kif1,
lmpA, myoE, myoF, nxnA, nxnB, phdA, phg2, pitA, pitB, pitC, pitD, pkbA, proC, pten, rpkA, rtoA, sevA, talA, talB, vilA, vilB, vilC, vilD, vps36, wasA,
wdr45l, xacC
